Transcription factor: TBX22 (T-box transcription factor 22)
Species: Homo sapiens
Database: ChEA3 tissue library, urinary
Content: genes co-expressed with the factor in samples of this tissue

Co-expressed genes (300):
GLI1, GDNF, PCOLCE, DPP6, MTND6P25, HIC1, ROR1, CD248, COL21A1, OLFML3, SHISA3, CNTN5, SLC26A10P, GFRA2, OLFML1, FBXL7, PKDCC, ISLR, FST, GABRR1, AGTR2, CCN4, MEIS1, COL9A3, GPC3,
MEIS2, CBLN2, CDH9, ALDH1A2, MTND1P33, GRIN3A, POSTN, RSPO3, FZD1, DACT1, MFAP2, MEST, HEPH, SCARF2, LRRC4C, ST6GAL2, KRT8P13, GNG8, NR2F2, CXCL12, RNF122, NR2F1, PEG3, CYP1B1, AFF3,
FNDC5, NREP, KANK4, MOXD1, ADAMTS7, ATP8A2, RTL5, TRIL, NCAM1, FOXC2, DAAM2, ADAMTS10, NAALAD2, CERKL, NFATC4, MYH10, GPX7, ITGA9, ROBO2, EMILIN1, CNTNAP2, CLIP3, PLEKHA4, PLEKHG2, SERPINI1,
LDB2, RP1-90J20.10, CACNA1G, SSBP3, IL11RA, SMO, COL1A1, TCF12, ST6GALNAC4P1, AC108448.2, IKZF4, ZNF423, NTRK3, MAGED2, IL17RD, C1orf198, GU182351.6, ID3, RNF144A, LRRC17, MEX3A, DCHS1, PCDHB15, FMOD, LRRC4B,
FBN2, ZNF300, GLI2, HSPA12B, NAB2, ADGRA2, OXER1, WFIKKN2, SAMD11, GP1BB, EBF2, ADGRL2, SERPINH1, DEFB121, LEF1, HOXD4, EFEMP2, SMARCD3, RP11-404J24.1, CCDC8, CNTN4, MAGEL2, JUND, BOC, RP11-515C16.7,
TENM4, EDNRA, PTN, AC009336.19, NTN1, ZNF618, INAFM1, COL26A1, PCDH18, RP4-657M3.2, CBLN4, NPR2, PLAGL1, SERTAD1, NPW, HIF3A, EDN3, PCDHGC3, ELOVL3, CLDN11, HOXD10, FMNL2, ELN, TEAD2, NYNRIN,
SEPTIN5, RP11-359P18.1, BTNL2, TMEM98, MAG, HOXC4, RP11-467N20.11, RP11-402P6.5, NPIPA3, PTK7, UBE2E3, IER5L, ARID5A, SULT1E1, PGAM3P, SORCS3, PRRT2, TRO, TGIF2, NTRK2, DLG4, GATA5, EFNB3, NDN, RCBTB2,
ERF, RECK, SMOC2, CDH11, APCDD1L, USP42, IL1RAPL1, HRC, ADAMTS15, GPR173, HOXC10, FBN3, TCF7L1, ZNF362, RP11-174O3.4, PRDM11, RBFOX2, KCNAB3, ADGRL3, OFD1P18Y, ADGRL1, AMPH, WT1, PDGFRB, ING1,
EBF1, TLE1, FZD7, MDK, TSPYL4, EPB41L2, DNMT3A, TMEM200B, DTX3, EXTL2, CYP27C1, RP11-20E23.1, CDC42EP5, FHL3, DPP10, RP11-212J19.1, RAMP2, MEIS3, NAALADL1, ZNF532, EVA1B, HOXD11, TCEAL7, NPAS4, TWIST1,
RP11-631M6.2, UBTD2, FGD1, ZBTB46, TTYH2, CH17-5A7.1, ETV1, FOSB, PNMA8B, FOXP4, NRXN2, ARHGEF40, NTM, TRIM45, TSPYL2, SPACA6, MAGED4B, FSTL1, AC073465.2, GABBR1, DCC, LAG3, RXFP2, COL6A2, NPIPP1,
RP13-526J3.1, OR5AM1P, PTPRD, ZCCHC3, GDF11, ZNF135, TRIB2, PCDHB7, C8orf89, OGN, RP11-192B18.1, COL9A1, SCUBE3, TGFB1I1, NLGN2, CCDC102A, TCF21, AC138969.4, SSBP4, CTDSP2, GNAS, CNN2, OR4A18P, LCAT, BCL9,
CPXM1, C20orf96, HOXA5, ZFP36, KLF14, FERMT2, ALX1, OR4A10P, PPP1R15A, CNTN1, ITM2A, CDO1, MLF1, FKBP7, RBP1, RYBP, PTMS, MAGEE2, RP11-325O24.5, RARB, DENND5B, NOTCH2, ATAT1, FGFR1, CDON
